Organism: Macaca mulatta
Source: Gene Ontology annotations
Aspect: cellular component
Evidence codes: IBA biological aspect of ancestor; IEA electronic annotation

Genes annotated directly (4):
- MCFD2 (multiple coagulation factor deficiency 2, ER cargo receptor complex subunit): is active in, IBA | located in, IEA
- STING1 (stimulator of interferon response cGAMP interactor 1): located in, IEA | is active in, IEA
- TM6SF2 (transmembrane 6 superfamily member 2): is active in, IBA | located in, IEA
- WHAMM (WASP homolog associated with actin, golgi membranes and microtubules): is active in, IBA | located in, IEA

Genes annotated directly: located in, IEA (26):
- ASPSCR1 (ASPSCR1 tether for SLC2A4, UBX domain containing)
- AZIN2 (antizyme inhibitor 2)
- ERGIC1
- ERGIC2 (ERGIC and golgi 2)
- ERGIC3 (ERGIC and golgi 3)
- F5 (coagulation factor V)
- F8 (coagulation factor VIII)
- LAMP5 (lysosomal associated membrane protein family member 5)
- LMAN1 (lectin, mannose binding 1)
- LMAN1L (lectin, mannose binding 1 like)
- MPPE1 (metallophosphoesterase 1)
- NAT8 (N-acetyltransferase 8 (putative))
- PLPP3 (phospholipid phosphatase 3)
- SEC22B (SEC22 homolog B, vesicle trafficking protein)
- SPPL3 (signal peptide peptidase like 3)
- STX17 (syntaxin 17)
- STX5 (syntaxin 5)
- SURF4 (surfeit 4)
- TICAM2 (TIR domain containing adaptor molecule 2)
- TMED1 (transmembrane p24 trafficking protein 1)
- TMED2 (transmembrane p24 trafficking protein 2)
- TMED3 (transmembrane p24 trafficking protein 3)
- TMED5 (transmembrane p24 trafficking protein 5)
- TMED7 (transmembrane p24 trafficking protein 7)
- VMA12 (vacuolar ATPase assembly factor VMA12)
- VMA21 (vacuolar ATPase assembly factor VMA21)

GO term: endoplasmic reticulum-Golgi intermediate compartment membrane
The lipid bilayer surrounding any of the compartments of the endoplasmic reticulum (ER)-Golgi intermediate compartment system.
Identifier: GO:0033116
Synonyms: ER-Golgi intermediate compartment membrane
Parent terms: is a bounding membrane of organelle; part of endoplasmic reticulum-Golgi intermediate compartment
